Organism: Homo sapiens
Source: Harmonizome dataset GeneRIF Biological Term Annotations
Set type: biological term
Association: gene-biological term associations from literature-supported statements describing functions of genes
Measurement: association by literature curation

Genes (11):
- BIRC5 (baculoviral IAP repeat containing 5)
- FOXO3 (forkhead box O3)
- GADD45A (growth arrest and DNA damage inducible alpha)
- MAGEA3 (MAGE family member A3)
- MAPK9 (mitogen-activated protein kinase 9)
- TLR9 (toll like receptor 9)
- TNFRSF13B (TNF receptor superfamily member 13B)
- TNFRSF13C (TNF receptor superfamily member 13C)
- TNFRSF17 (TNF receptor superfamily member 17)
- TNFSF13 (TNF superfamily member 13)
- TNFSF13B (TNF superfamily member 13b)

Gene list: bcma
